Organism: Aspergillus nidulans FGSC A4
Source: Gene Ontology annotations
Aspect: biological process
Evidence codes: IEA electronic annotation

Genes annotated directly (1):
- rpdA (histone deacetylase RPD3): involved in, IEA

Further genes annotated to more specific terms (28):
adaB ANIA_00103 ANIA_00253 ANIA_01708 ANIA_01779 ANIA_01892 ANIA_02141 ANIA_02188 ANIA_02526 ANIA_03450 ANIA_03451 ANIA_03619 ANIA_04563 ANIA_04797 ANIA_05617 ANIA_06977 ANIA_07742 ANIA_07750 ANIA_08874 ANIA_09436 ANIA_10253 flbD hhoA ino80 pxr1
skpA spt4 tof1

GO term: regulation of DNA metabolic process
Any process that modulates the frequency, rate or extent of the chemical reactions and pathways involving DNA.
Identifier: GO:0051052
Synonyms: regulation of DNA metabolism
Parent terms: is a regulation of nucleobase-containing compound metabolic process; is a regulation of macromolecule metabolic process
Regulates: regulates DNA metabolic process
Child terms with annotated genes: regulation of DNA recombination (6); regulation of DNA replication (7); regulation of DNA repair (7); regulation of telomere maintenance (3); negative regulation of DNA metabolic process (9); positive regulation of DNA metabolic process (7); regulation of mitochondrial DNA metabolic process (4); regulation of meiotic DNA double-strand break formation (2); regulation of DNA biosynthetic process (3)
